congenital disorder of glycosylation type IIo
Homo sapiens, Rat Genome Database disease ontology annotations

A congenital disorder of glycosylation type II that has material basis in an autosomal recessive mutation of the CCDC115 gene on chromosome 2q21.1.

Identifier: DOID:0070267
Synonyms: carbohydrate deficient glycoprotein syndrome type IIo; CCDC115-CDG; CCDC115-RELATED CONDITION; CDG2O; CDG IIo; CDGIIo
Parent terms: is a congenital disorder of glycosylation type II; is a autosomal recessive disease
Evidence codes: IAGP association of genotype and phenotype

Genes annotated directly (1):
- VMA22 (vacuolar ATPase assembly factor VMA22): IAGP from ClinVar; IAGP from OMIM; IAGP from ClinVar PMID:24033266; 2 more
